Organism: Homo sapiens
Source: Enrichr library Rare Diseases AutoRIF ARCHS4 Predictions
Set type: genes associated with a disease
Resource: https://amp.pharm.mssm.edu/geneshot/

Genes (200):
ABCD1, ACACB, ACADVL, ACSL1, ACSM5, ACSS2, ADH1B, ADORA2A, AGPAT2, ALDH2, ALDH4A1, AMPD3, ANO6, ANPEP, ANXA11, AOC3, AP5B1, APOC1, APOC4-APOC2, APOH, APOL6, AQP7, ARAP1, ARHGAP31, ARHGEF10L,
ARHGEF11, ASAH1, ASGR2, BCL3, BOK, C1QC, C1RL, C1S, C2, C3, C4A, CCR5, CCRL2, CD14, CD163, CD68, CEBPA, CEBPB, CFB, CHMP4B, CIDEC, CREG1, CTDSP1, CTSA, CTSB,
CTSD, CTSZ, CXCL16, CYP27A1, DGAT2, DHX58, EHBP1L1, EHD1, EMILIN2, EPHX1, F11, F2, FCGRT, FLVCR2, FOSL2, FTL, FURIN, G0S2, GAA, GK, GLYCTK, GNS, GPAM, GPD1, GPR84,
GRAMD1A, GRINA, GRN, GSN, H6PD, HCK, HELZ2, HEXB, HGD, HNMT, ICAM1, IER3, IFNGR2, IGF2R, IL13RA1, IL1RN, INSIG1, IRAK2, ITIH1, KHNYN, LAMP1, LILRB2, LILRB4, LILRB5, LIPE,
LRP1, LRP10, MAN2B1, MAPKAPK2, MAT1A, METRNL, MGAT1, MGLL, MLXIPL, MMP19, MOB3C, MSC, MST1, MVP, MYO9B, NAGLU, NFKB2, NINJ1, NPL, NR1H3, NUCB1, OGFR, OSCAR, PAH, PC,
PFKFB3, PIK3R5, PILRA, PIM3, PLAUR, PLEKHM2, PLEKHO2, PLIN1, PNPLA2, POR, PRKCD, PROC, PSAP, PXDC1, RAB20, RAB7B, RBP4, RELB, RETSAT, RIPK1, RNF19B, RXRA, SBNO2, SDF4, SEC16B,
SELENOP, SEMA3G, SERPINA1, SERPINF1, SERPINF2, SIGLEC1, SIGLEC9, SIRPA, SLC15A3, SLC38A10, SLC43A2, SLC66A2, SLCO2B1, SNX9, SOCS3, SOD2, SPHK1, SPSB1, SQOR, SRC, STAT6, STK40, STOM, STX11, SUSD6,
TBC1D2B, TGOLN2, TICAM1, TLN1, TMBIM1, TMEM127, TMEM37, TMEM63B, TMT1A, TNFAIP2, TNFRSF14, TNFRSF1A, TNFRSF1B, TNIP1, TNS3, TOM1, TPCN1, TPP1, TRAF1, TRIM25, TRIP10, TYMP, UNC93B1, WDR81, ZC3H12A

Gene set: Hyperinsulinism due to glutamodehydrogenase deficiency
